# chemical compound accumulation: abnormal (alpha-amino acid) (part 5 of 7)

Organism: Saccharomyces cerevisiae S288C
Source: Saccharomyces Genome Database phenotype annotations

Genes whose perturbation gives this phenotype, continued:
- RPS4B: null, systematic mutation set, Significantly altered free amino acid profile (X^2- test p < 0.01), showing 1 simultaneous amino aci PMID:27693354
- POP2: null, systematic mutation set, Significantly altered free amino acid profile (X^2- test adjusted p < 0.01), showing 4 simultaneous  PMID:27693354
- ERJ5: null, systematic mutation set, Significantly altered free amino acid profile (X^2- test adjusted p < 0.01), showing 2 simultaneous  PMID:27693354
- MRPL11: null, systematic mutation set, Significantly altered free amino acid profile (X^2- test p < 0.01) PMID:27693354
- SKP2: null, systematic mutation set, Significantly altered free amino acid profile (X^2- test adjusted p < 0.01), showing 7 simultaneous  PMID:27693354
- NAS2: null, systematic mutation set, Significantly altered free amino acid profile (X^2- test p < 0.01) PMID:27693354
- RPL8A: null, systematic mutation set, Significantly altered free amino acid profile (X^2- test adjusted p < 0.01), showing 3 simultaneous  PMID:27693354
- AEP1: null, systematic mutation set, Significantly altered free amino acid profile (X^2- test p < 0.01), showing 1 simultaneous amino aci PMID:27693354
- RPL26B: null, systematic mutation set, Significantly altered free amino acid profile (X^2- test p < 0.01) PMID:27693354
- PKH2: null, systematic mutation set, Significantly altered free amino acid profile (X^2- test p < 0.01), showing 1 simultaneous amino aci PMID:27693354
- SPT3: null, systematic mutation set, Significantly altered free amino acid profile (X^2- test adjusted p < 0.01), showing 4 simultaneous  PMID:27693354
- SNF6: null, systematic mutation set, Significantly altered free amino acid profile (X^2- test adjusted p < 0.01), showing 5 simultaneous  PMID:27693354
- TGS1: null, systematic mutation set, Significantly altered free amino acid profile (X^2- test p < 0.01) PMID:27693354
- RLF2: null, systematic mutation set, Significantly altered free amino acid profile (X^2- test p < 0.01), showing 1 simultaneous amino aci PMID:27693354
- VPS36: null, systematic mutation set, Significantly altered free amino acid profile (X^2- test p < 0.01) PMID:27693354
- SWD1: null, systematic mutation set, Significantly altered free amino acid profile (X^2- test adjusted p < 0.01), showing 2 simultaneous  PMID:27693354
- CMG1: null, systematic mutation set, Significantly altered free amino acid profile (X^2- test p < 0.01) PMID:27693354
- POL32: null, systematic mutation set, Significantly altered free amino acid profile (X^2- test adjusted p < 0.01), showing 2 simultaneous  PMID:27693354
- SHP1: null, systematic mutation set, Significantly altered free amino acid profile (X^2- test adjusted p < 0.01), showing 3 simultaneous  PMID:27693354
- RCO1: null, systematic mutation set, Significantly altered free amino acid profile (X^2- test p < 0.01) PMID:27693354
- ELO2: null, systematic mutation set, Significantly altered free amino acid profile (X^2- test adjusted p < 0.01), showing 4 simultaneous  PMID:27693354
- SPS1: null, systematic mutation set, Significantly altered free amino acid profile (X^2- test p < 0.01), showing 1 simultaneous amino aci PMID:27693354
- VPS17: null, systematic mutation set, Significantly altered free amino acid profile (X^2- test adjusted p < 0.01), showing 3 simultaneous  PMID:27693354
- CIR1: null, systematic mutation set, Significantly altered free amino acid profile (X^2- test p < 0.01) PMID:27693354
- FET4: null, systematic mutation set, Significantly altered free amino acid profile (X^2- test p < 0.01) PMID:27693354
- MSH1: null, systematic mutation set, Significantly altered free amino acid profile (X^2- test adjusted p < 0.01), showing 2 simultaneous  PMID:27693354
- VPS3: null, systematic mutation set, Significantly altered free amino acid profile (X^2- test adjusted p < 0.01), showing 6 simultaneous  PMID:27693354
- RAD51: null, systematic mutation set, Significantly altered free amino acid profile (X^2- test adjusted p < 0.01), showing 4 simultaneous  PMID:27693354
- RAD33: null, systematic mutation set, Significantly altered free amino acid profile (X^2- test p < 0.01), showing 1 simultaneous amino aci PMID:27693354
- CYC3: null, systematic mutation set, Significantly altered free amino acid profile (X^2- test p < 0.01), showing 1 simultaneous amino aci PMID:27693354
- AVT3: null, systematic mutation set, Significantly altered free amino acid profile (X^2- test adjusted p < 0.01), showing 2 simultaneous  PMID:27693354
- OCT1: null, systematic mutation set, Significantly altered free amino acid profile (X^2- test p < 0.01), showing 1 simultaneous amino aci PMID:27693354
- PMR1: null, systematic mutation set, Significantly altered free amino acid profile (X^2- test adjusted p < 0.01), showing 10 simultaneous PMID:27693354
- RPL7A: null, systematic mutation set, Significantly altered free amino acid profile (X^2- test adjusted p < 0.01), showing 3 simultaneous  PMID:27693354
- YGL006W-A (uncharacterized protein): null, systematic mutation set, Significantly altered free amino acid profile (X^2- test p < 0.01) PMID:27693354
- ATP11: null, systematic mutation set, Significantly altered free amino acid profile (X^2- test adjusted p < 0.01), showing 2 simultaneous  PMID:27693354
- SEH1: null, systematic mutation set, Significantly altered free amino acid profile (X^2- test adjusted p < 0.01), showing 7 simultaneous  PMID:27693354
- PRY1: null, systematic mutation set, Significantly altered free amino acid profile (X^2- test p < 0.01) PMID:27693354
- HOT1: null, systematic mutation set, Significantly altered free amino acid profile (X^2- test adjusted p < 0.01), showing 2 simultaneous  PMID:27693354
- LSM6: null, systematic mutation set, Significantly altered free amino acid profile (X^2- test p < 0.01), showing 1 simultaneous amino aci PMID:27693354
- YLR358C (uncharacterized protein): null, systematic mutation set, Significantly altered free amino acid profile (X^2- test adjusted p < 0.01), showing 2 simultaneous  PMID:27693354
- LAC1: null, systematic mutation set, Significantly altered free amino acid profile (X^2- test p < 0.01), showing 1 simultaneous amino aci PMID:27693354
- RPS8A: null, systematic mutation set, Significantly altered free amino acid profile (X^2- test adjusted p < 0.01), showing 3 simultaneous  PMID:27693354
- MCH5: null, systematic mutation set, Significantly altered free amino acid profile (X^2- test adjusted p < 0.01), showing 5 simultaneous  PMID:27693354
- RPS16B: null, systematic mutation set, Significantly altered free amino acid profile (X^2- test p < 0.01) PMID:27693354
- DHH1: null, systematic mutation set, Significantly altered free amino acid profile (X^2- test adjusted p < 0.01), showing 3 simultaneous  PMID:27693354
- CIN2: null, systematic mutation set, Significantly altered free amino acid profile (X^2- test p < 0.01) PMID:27693354
- PEP4: null, systematic mutation set, Significantly altered free amino acid profile (X^2- test adjusted p < 0.01), showing 3 simultaneous  PMID:27693354
- LYS21: null, systematic mutation set, Significantly altered free amino acid profile (X^2- test p < 0.01) PMID:27693354
- SXM1: null, systematic mutation set, Significantly altered free amino acid profile (X^2- test p < 0.01) PMID:27693354
- HEM14: null, systematic mutation set, Significantly altered free amino acid profile (X^2- test adjusted p < 0.01), showing 5 simultaneous  PMID:27693354
- PTC7: null, systematic mutation set, Significantly altered free amino acid profile (X^2- test p < 0.01) PMID:27693354
- EAF3: null, systematic mutation set, Significantly altered free amino acid profile (X^2- test p < 0.01), showing 1 simultaneous amino aci PMID:27693354
- YJL169W: null, systematic mutation set, Significantly altered free amino acid profile (X^2- test p < 0.01) PMID:27693354
- YOS9: null, systematic mutation set, Significantly altered free amino acid profile (X^2- test p < 0.01) PMID:27693354
- YGP1: null, systematic mutation set, Significantly altered free amino acid profile (X^2- test p < 0.01) PMID:27693354
- EGD2: null, systematic mutation set, Significantly altered free amino acid profile (X^2- test p < 0.01) PMID:27693354
- ATG36: null, systematic mutation set, Significantly altered free amino acid profile (X^2- test adjusted p < 0.01), showing 3 simultaneous  PMID:27693354
- IML3: null, systematic mutation set, Significantly altered free amino acid profile (X^2- test p < 0.01) PMID:27693354
- YCR087C-A (uncharacterized protein): null, systematic mutation set, Significantly altered free amino acid profile (X^2- test adjusted p < 0.01), showing 2 simultaneous  PMID:27693354
- YME1: null, systematic mutation set, Significantly altered free amino acid profile (X^2- test adjusted p < 0.01), showing 2 simultaneous  PMID:27693354
- ATX2: null, systematic mutation set, Significantly altered free amino acid profile (X^2- test p < 0.01) PMID:27693354
- MDM32: null, systematic mutation set, Significantly altered free amino acid profile (X^2- test adjusted p < 0.01), showing 5 simultaneous  PMID:27693354
- TRM44: null, systematic mutation set, Significantly altered free amino acid profile (X^2- test adjusted p < 0.01), showing 3 simultaneous  PMID:27693354
- TDA3: null, systematic mutation set, Significantly altered free amino acid profile (X^2- test p < 0.01), showing 1 simultaneous amino aci PMID:27693354
- PAU13 (seripauperin PAU13): null, systematic mutation set, Significantly altered free amino acid profile (X^2- test p < 0.01) PMID:27693354
- KNH1: null, systematic mutation set, Significantly altered free amino acid profile (X^2- test p < 0.01) PMID:27693354
- CAT5: null, systematic mutation set, Significantly altered free amino acid profile (X^2- test p < 0.01), showing 1 simultaneous amino aci PMID:27693354
- PHO89: null, systematic mutation set, Significantly altered free amino acid profile (X^2- test p < 0.01) PMID:27693354
- CIS3: null, systematic mutation set, Significantly altered free amino acid profile (X^2- test p < 0.01) PMID:27693354
- RPL39 (60S ribosomal protein eL39 RPL39): null, systematic mutation set, Significantly altered free amino acid profile (X^2- test adjusted p < 0.01), showing 2 simultaneous  PMID:27693354
- YOL057W: null, systematic mutation set, Significantly altered free amino acid profile (X^2- test p < 0.01) PMID:27693354
- LPX1: null, systematic mutation set, Significantly altered free amino acid profile (X^2- test p < 0.01), showing 1 simultaneous amino aci PMID:27693354
- BCH2: null, systematic mutation set, Significantly altered free amino acid profile (X^2- test adjusted p < 0.01), showing 5 simultaneous  PMID:27693354
- GIS4: null, systematic mutation set, Significantly altered free amino acid profile (X^2- test p < 0.01) PMID:27693354
- POR2: null, systematic mutation set, Significantly altered free amino acid profile (X^2- test p < 0.01), showing 1 simultaneous amino aci PMID:27693354
- YPL205C: null, systematic mutation set, Significantly altered free amino acid profile (X^2- test p < 0.01) PMID:27693354
- RPS6B: null, systematic mutation set, Significantly altered free amino acid profile (X^2- test adjusted p < 0.01), showing 2 simultaneous  PMID:27693354
- YBR221W-A: null, systematic mutation set, Significantly altered free amino acid profile (X^2- test adjusted p < 0.01), showing 8 simultaneous  PMID:27693354
- CBS1: null, systematic mutation set, Significantly altered free amino acid profile (X^2- test p < 0.01) PMID:27693354
- RTF1: null, systematic mutation set, Significantly altered free amino acid profile (X^2- test adjusted p < 0.01), showing 4 simultaneous  PMID:27693354
- MMR1: null, systematic mutation set, Significantly altered free amino acid profile (X^2- test p < 0.01), showing 1 simultaneous amino aci PMID:27693354
- YEF1: null, systematic mutation set, Significantly altered free amino acid profile (X^2- test p < 0.01) PMID:27693354
- YBR196C-A: null, systematic mutation set, Significantly altered free amino acid profile (X^2- test p < 0.01), showing 1 simultaneous amino aci PMID:27693354
- MNN11: null, systematic mutation set, Significantly altered free amino acid profile (X^2- test p < 0.01) PMID:27693354
- AIM29: null, systematic mutation set, Significantly altered free amino acid profile (X^2- test adjusted p < 0.01), showing 2 simultaneous  PMID:27693354
- FUN14: null, systematic mutation set, Significantly altered free amino acid profile (X^2- test p < 0.01) PMID:27693354
- VPS1: null, systematic mutation set, Significantly altered free amino acid profile (X^2- test adjusted p < 0.01), showing 2 simultaneous  PMID:27693354
- GPP1: null, systematic mutation set, Significantly altered free amino acid profile (X^2- test adjusted p < 0.01), showing 2 simultaneous  PMID:27693354
- PEX19 (Pex19p): null, systematic mutation set, Significantly altered free amino acid profile (X^2- test adjusted p < 0.01), showing 2 simultaneous  PMID:27693354
- VPH1: null, systematic mutation set, Significantly altered free amino acid profile (X^2- test adjusted p < 0.01), showing 4 simultaneous  PMID:27693354
- YPL264C (uncharacterized protein): null, systematic mutation set, Significantly altered free amino acid profile (X^2- test p < 0.01) PMID:27693354
- NPT1: null, systematic mutation set, Significantly altered free amino acid profile (X^2- test p < 0.01) PMID:27693354
- MTM1: null, systematic mutation set, Significantly altered free amino acid profile (X^2- test adjusted p < 0.01), showing 8 simultaneous  PMID:27693354
- IFM1: null, systematic mutation set, Significantly altered free amino acid profile (X^2- test p < 0.01) PMID:27693354
- YBR116C: null, systematic mutation set, Significantly altered free amino acid profile (X^2- test adjusted p < 0.01), showing 2 simultaneous  PMID:27693354
- YDR203W: null, systematic mutation set, Significantly altered free amino acid profile (X^2- test p < 0.01), showing 1 simultaneous amino aci PMID:27693354
- CPD1: null, systematic mutation set, Significantly altered free amino acid profile (X^2- test p < 0.01), showing 1 simultaneous amino aci PMID:27693354
- NRG1: null, systematic mutation set, Significantly altered free amino acid profile (X^2- test p < 0.01), showing 1 simultaneous amino aci PMID:27693354
- UTH1: null, systematic mutation set, Significantly altered free amino acid profile (X^2- test p < 0.01) PMID:27693354
- MOD5: null, systematic mutation set, Significantly altered free amino acid profile (X^2- test p < 0.01), showing 1 simultaneous amino aci PMID:27693354
- GNT1: null, systematic mutation set, Significantly altered free amino acid profile (X^2- test p < 0.01) PMID:27693354
- TPS2: null, systematic mutation set, Significantly altered free amino acid profile (X^2- test p < 0.01) PMID:27693354
- RSM18: null, systematic mutation set, Significantly altered free amino acid profile (X^2- test p < 0.01), showing 1 simultaneous amino aci PMID:27693354
- PEX3: null, systematic mutation set, Significantly altered free amino acid profile (X^2- test adjusted p < 0.01), showing 4 simultaneous  PMID:27693354
- DPH1: null, systematic mutation set, Significantly altered free amino acid profile (X^2- test p < 0.01) PMID:27693354
- PET123: null, systematic mutation set, Significantly altered free amino acid profile (X^2- test p < 0.01), showing 1 simultaneous amino aci PMID:27693354
- MRM2: null, systematic mutation set, Significantly altered free amino acid profile (X^2- test p < 0.01) PMID:27693354
- HER2: null, systematic mutation set, Significantly altered free amino acid profile (X^2- test p < 0.01) PMID:27693354
- PEX10: null, systematic mutation set, Significantly altered free amino acid profile (X^2- test adjusted p < 0.01), showing 2 simultaneous  PMID:27693354
- RAD52: null, systematic mutation set, Significantly altered free amino acid profile (X^2- test adjusted p < 0.01), showing 2 simultaneous  PMID:27693354
- YMR075C-A: null, systematic mutation set, Significantly altered free amino acid profile (X^2- test p < 0.01) PMID:27693354
- ATG18 (phosphoinositide binding protein ATG18): null, systematic mutation set, Significantly altered free amino acid profile (X^2- test p < 0.01), showing 1 simultaneous amino aci PMID:27693354
- RPS14A: null, systematic mutation set, Significantly altered free amino acid profile (X^2- test p < 0.01) PMID:27693354
- PPQ1: null, systematic mutation set, Significantly altered free amino acid profile (X^2- test p < 0.01) PMID:27693354
- FMP10: null, systematic mutation set, Significantly altered free amino acid profile (X^2- test p < 0.01) PMID:27693354
- GCV1: null, systematic mutation set, Significantly altered free amino acid profile (X^2- test adjusted p < 0.01), showing 3 simultaneous  PMID:27693354
- CUE3: null, systematic mutation set, Significantly altered free amino acid profile (X^2- test adjusted p < 0.01), showing 6 simultaneous  PMID:27693354
- PAU2: null, systematic mutation set, Significantly altered free amino acid profile (X^2- test p < 0.01), showing 1 simultaneous amino aci PMID:27693354
- RPS17A: null, systematic mutation set, Significantly altered free amino acid profile (X^2- test p < 0.01), showing 1 simultaneous amino aci PMID:27693354
- YMR158C-A: null, systematic mutation set, Significantly altered free amino acid profile (X^2- test p < 0.01), showing 1 simultaneous amino aci PMID:27693354
- MRPL32: null, systematic mutation set, Significantly altered free amino acid profile (X^2- test adjusted p < 0.01), showing 2 simultaneous  PMID:27693354
- RPL6B: null, systematic mutation set, Significantly altered free amino acid profile (X^2- test p < 0.01), showing 1 simultaneous amino aci PMID:27693354
- PEP7: null, systematic mutation set, Significantly altered free amino acid profile (X^2- test adjusted p < 0.01), showing 6 simultaneous  PMID:27693354
- SSN3: null, systematic mutation set, Significantly altered free amino acid profile (X^2- test adjusted p < 0.01), showing 2 simultaneous  PMID:27693354
- RRP8: null, systematic mutation set, Significantly altered free amino acid profile (X^2- test adjusted p < 0.01), showing 2 simultaneous  PMID:27693354
- SOD1: null, systematic mutation set, Significantly altered free amino acid profile (X^2- test p < 0.01) PMID:27693354
- MRX14: null, systematic mutation set, Significantly altered free amino acid profile (X^2- test adjusted p < 0.01), showing 5 simultaneous  PMID:27693354
- PUS6 (pseudouridine synthase PUS6): null, systematic mutation set, Significantly altered free amino acid profile (X^2- test p < 0.01) PMID:27693354
- MVB12: null, systematic mutation set, Significantly altered free amino acid profile (X^2- test p < 0.01) PMID:27693354
- SLX1: null, systematic mutation set, Significantly altered free amino acid profile (X^2- test adjusted p < 0.01), showing 7 simultaneous  PMID:27693354
- REX2: null, systematic mutation set, Significantly altered free amino acid profile (X^2- test adjusted p < 0.01), showing 3 simultaneous  PMID:27693354
- ASC1: null, systematic mutation set, Significantly altered free amino acid profile (X^2- test p < 0.01), showing 1 simultaneous amino aci PMID:27693354
- POM33: null, systematic mutation set, Significantly altered free amino acid profile (X^2- test p < 0.01) PMID:27693354
- DPH5 (diphthine synthase): null, systematic mutation set, Significantly altered free amino acid profile (X^2- test p < 0.01) PMID:27693354
- SHE4: null, systematic mutation set, Significantly altered free amino acid profile (X^2- test adjusted p < 0.01), showing 4 simultaneous  PMID:27693354
- GAL11: null, systematic mutation set, Significantly altered free amino acid profile (X^2- test adjusted p < 0.01), showing 4 simultaneous  PMID:27693354
- TMA23: null, systematic mutation set, Significantly altered free amino acid profile (X^2- test adjusted p < 0.01), showing 4 simultaneous  PMID:27693354
- YGL072C: null, systematic mutation set, Significantly altered free amino acid profile (X^2- test p < 0.01), showing 1 simultaneous amino aci PMID:27693354
- YPC1: null, systematic mutation set, Significantly altered free amino acid profile (X^2- test p < 0.01), showing 1 simultaneous amino aci PMID:27693354
- PHO3: null, systematic mutation set, Significantly altered free amino acid profile (X^2- test p < 0.01), showing 1 simultaneous amino aci PMID:27693354
- YNL203C: null, systematic mutation set, Significantly altered free amino acid profile (X^2- test p < 0.01), showing 1 simultaneous amino aci PMID:27693354
- YCL012C: null, systematic mutation set, Significantly altered free amino acid profile (X^2- test p < 0.01) PMID:27693354
- RPS24A: null, systematic mutation set, Significantly altered free amino acid profile (X^2- test p < 0.01), showing 1 simultaneous amino aci PMID:27693354
- ROT2: null, systematic mutation set, Significantly altered free amino acid profile (X^2- test adjusted p < 0.01), showing 9 simultaneous  PMID:27693354
- MCM22: null, systematic mutation set, Significantly altered free amino acid profile (X^2- test p < 0.01) PMID:27693354
- MRN1: null, systematic mutation set, Significantly altered free amino acid profile (X^2- test p < 0.01) PMID:27693354
- RPL9A: null, systematic mutation set, Significantly altered free amino acid profile (X^2- test p < 0.01) PMID:27693354
- YRR1 (Yrr1p): null, systematic mutation set, Significantly altered free amino acid profile (X^2- test adjusted p < 0.01), showing 13 simultaneous PMID:27693354
- RMD1: null, systematic mutation set, Significantly altered free amino acid profile (X^2- test p < 0.01) PMID:27693354
- STE11: null, systematic mutation set, Significantly altered free amino acid profile (X^2- test p < 0.01) PMID:27693354
- CYK3: null, systematic mutation set, Significantly altered free amino acid profile (X^2- test adjusted p < 0.01), showing 2 simultaneous  PMID:27693354
- PUS9: null, systematic mutation set, Significantly altered free amino acid profile (X^2- test p < 0.01) PMID:27693354
- MSL1: null, systematic mutation set, Significantly altered free amino acid profile (X^2- test p < 0.01) PMID:27693354
- VAC7: null, systematic mutation set, Significantly altered free amino acid profile (X^2- test p < 0.01) PMID:27693354
- YHR175W-A: null, systematic mutation set, Significantly altered free amino acid profile (X^2- test adjusted p < 0.01), showing 3 simultaneous  PMID:27693354
- RPS9B (40S ribosomal protein uS4 RPS9B): null, systematic mutation set, Significantly altered free amino acid profile (X^2- test p < 0.01), showing 1 simultaneous amino aci PMID:27693354
- PDR3: null, systematic mutation set, Significantly altered free amino acid profile (X^2- test p < 0.01), showing 1 simultaneous amino aci PMID:27693354
- MRPL20: null, systematic mutation set, Significantly altered free amino acid profile (X^2- test p < 0.01) PMID:27693354
- TRS85: null, systematic mutation set, Significantly altered free amino acid profile (X^2- test p < 0.01) PMID:27693354
- YMR272W-B: null, systematic mutation set, Significantly altered free amino acid profile (X^2- test p < 0.01) PMID:27693354
- YML009W-B: null, systematic mutation set, Significantly altered free amino acid profile (X^2- test p < 0.01) PMID:27693354
- SRP40: null, systematic mutation set, Significantly altered free amino acid profile (X^2- test p < 0.01), showing 1 simultaneous amino aci PMID:27693354
- RXT3 (Rxt3p): null, systematic mutation set, Significantly altered free amino acid profile (X^2- test p < 0.01) PMID:27693354
- SER3: null, systematic mutation set, Significantly altered free amino acid profile (X^2- test p < 0.01), showing 1 simultaneous amino aci PMID:27693354
- ABF2: null, systematic mutation set, Significantly altered free amino acid profile (X^2- test adjusted p < 0.01), showing 2 simultaneous  PMID:27693354
- ADY3: null, systematic mutation set, Significantly altered free amino acid profile (X^2- test p < 0.01) PMID:27693354
- YPL162C: null, systematic mutation set, Significantly altered free amino acid profile (X^2- test adjusted p < 0.01), showing 2 simultaneous  PMID:27693354
- GLG2: null, systematic mutation set, Significantly altered free amino acid profile (X^2- test p < 0.01) PMID:27693354
- MRPS16: null, systematic mutation set, Significantly altered free amino acid profile (X^2- test adjusted p < 0.01), showing 2 simultaneous  PMID:27693354
- CLU1: null, systematic mutation set, Significantly altered free amino acid profile (X^2- test p < 0.01), showing 1 simultaneous amino aci PMID:27693354
- PSD1: null, systematic mutation set, Significantly altered free amino acid profile (X^2- test adjusted p < 0.01), showing 3 simultaneous  PMID:27693354
- KTR6: null, systematic mutation set, Significantly altered free amino acid profile (X^2- test adjusted p < 0.01), showing 2 simultaneous  PMID:27693354
- YBR134W: null, systematic mutation set, Significantly altered free amino acid profile (X^2- test p < 0.01) PMID:27693354
- YKR073C: null, systematic mutation set, Significantly altered free amino acid profile (X^2- test p < 0.01) PMID:27693354
- ADH3: null, systematic mutation set, Significantly altered free amino acid profile (X^2- test adjusted p < 0.01), showing 9 simultaneous  PMID:27693354
- CUE5: null, systematic mutation set, Significantly altered free amino acid profile (X^2- test p < 0.01) PMID:27693354
- BOR1: null, systematic mutation set, Significantly altered free amino acid profile (X^2- test adjusted p < 0.01), showing 3 simultaneous  PMID:27693354
- TOM7: null, systematic mutation set, Significantly altered free amino acid profile (X^2- test p < 0.01), showing 1 simultaneous amino aci PMID:27693354
- VPS52: null, systematic mutation set, Significantly altered free amino acid profile (X^2- test adjusted p < 0.01), showing 9 simultaneous  PMID:27693354
- TCO89: null, systematic mutation set, Significantly altered free amino acid profile (X^2- test adjusted p < 0.01), showing 6 simultaneous  PMID:27693354
- LIA1 (deoxyhypusine monooxygenase): null, systematic mutation set, Significantly altered free amino acid profile (X^2- test p < 0.01) PMID:27693354
- DCS1: null, systematic mutation set, Significantly altered free amino acid profile (X^2- test p < 0.01), showing 1 simultaneous amino aci PMID:27693354
- SOM1: null, systematic mutation set, Significantly altered free amino acid profile (X^2- test p < 0.01) PMID:27693354
- MRPL25: null, systematic mutation set, Significantly altered free amino acid profile (X^2- test adjusted p < 0.01), showing 5 simultaneous  PMID:27693354
- ELM1: null, systematic mutation set, Significantly altered free amino acid profile (X^2- test adjusted p < 0.01), showing 3 simultaneous  PMID:27693354
- GOS1: null, systematic mutation set, Significantly altered free amino acid profile (X^2- test adjusted p < 0.01), showing 2 simultaneous  PMID:27693354
- SCH9: null, systematic mutation set, Significantly altered free amino acid profile (X^2- test adjusted p < 0.01), showing 5 simultaneous  PMID:27693354
- OCA4: null, systematic mutation set, Significantly altered free amino acid profile (X^2- test p < 0.01) PMID:27693354
- BNR1: null, systematic mutation set, Significantly altered free amino acid profile (X^2- test p < 0.01) PMID:27693354
- ALT1 (alanine transaminase ALT1): null, systematic mutation set, Significantly altered free amino acid profile (X^2- test adjusted p < 0.01), showing 2 simultaneous  PMID:27693354
- BEM2: null, systematic mutation set, Significantly altered free amino acid profile (X^2- test adjusted p < 0.01), showing 6 simultaneous  PMID:27693354
- TOK1: null, systematic mutation set, Significantly altered free amino acid profile (X^2- test p < 0.01), showing 1 simultaneous amino aci PMID:27693354
- RTC1: null, systematic mutation set, Significantly altered free amino acid profile (X^2- test adjusted p < 0.01), showing 2 simultaneous  PMID:27693354
- ATP22: null, systematic mutation set, Significantly altered free amino acid profile (X^2- test p < 0.01) PMID:27693354
- NAP1: null, systematic mutation set, Significantly altered free amino acid profile (X^2- test p < 0.01) PMID:27693354
- ZAP1: null, systematic mutation set, Significantly altered free amino acid profile (X^2- test adjusted p < 0.01), showing 2 simultaneous  PMID:27693354
- PET100: null, systematic mutation set, Significantly altered free amino acid profile (X^2- test p < 0.01), showing 1 simultaneous amino aci PMID:27693354
- YPR1: null, systematic mutation set, Significantly altered free amino acid profile (X^2- test p < 0.01), showing 1 simultaneous amino aci PMID:27693354
- PMP3 (Pmp3p): null, systematic mutation set, Significantly altered free amino acid profile (X^2- test p < 0.01) PMID:27693354
- YRA2 (Yra2p): null, systematic mutation set, Significantly altered free amino acid profile (X^2- test p < 0.01) PMID:27693354
- REX4: null, systematic mutation set, Significantly altered free amino acid profile (X^2- test p < 0.01), showing 1 simultaneous amino aci PMID:27693354
- SNN1: null, systematic mutation set, Significantly altered free amino acid profile (X^2- test p < 0.01) PMID:27693354
- ALF1: null, systematic mutation set, Significantly altered free amino acid profile (X^2- test p < 0.01), showing 1 simultaneous amino aci PMID:27693354
- SMI1: null, systematic mutation set, Significantly altered free amino acid profile (X^2- test p < 0.01), showing 1 simultaneous amino aci PMID:27693354
- COX17: null, systematic mutation set, Significantly altered free amino acid profile (X^2- test adjusted p < 0.01), showing 2 simultaneous  PMID:27693354
- PEX1: null, systematic mutation set, Significantly altered free amino acid profile (X^2- test adjusted p < 0.01), showing 2 simultaneous  PMID:27693354
- RPL34A: null, systematic mutation set, Significantly altered free amino acid profile (X^2- test adjusted p < 0.01), showing 2 simultaneous  PMID:27693354
- GRX2: null, systematic mutation set, Significantly altered free amino acid profile (X^2- test adjusted p < 0.01), showing 4 simultaneous  PMID:27693354
- YMR304C-A: null, systematic mutation set, Significantly altered free amino acid profile (X^2- test p < 0.01) PMID:27693354
- YBR174C: null, systematic mutation set, Significantly altered free amino acid profile (X^2- test adjusted p < 0.01), showing 3 simultaneous  PMID:27693354
- FMP25: null, systematic mutation set, Significantly altered free amino acid profile (X^2- test p < 0.01), showing 1 simultaneous amino aci PMID:27693354
- TDA5: null, systematic mutation set, Significantly altered free amino acid profile (X^2- test p < 0.01) PMID:27693354

Parent terms: is a chemical compound accumulation: abnormal
